Lymph_Node-macrophage
Homo sapiens, Harmonizome dataset Tabula Sapiens Gene-Cell Associations

macrophage from lymph node associated with CL_0000235 (Tabula Sapiens)

Set type: cell type
Association: gene-cell type associations by differential expression of gene across cell types
Measurement: gene expression by RNA-seq

Genes (100):
CHIT1, PLA2G2D, CXCL9, ADAMDEC1, TIMD4, HS3ST2, FUCA1, C5AR2, SLC40A1, MANSC4, IL18BP, TMIGD3, OTOA, ACP5, IGSF6, TNFSF18, CD84, TMEM255A, ATP6V0D2, TCN2, TDRD3, BIRC7, CD68, CPM, CELF6,
PLA2G7, SLC18B1, TIFAB, CMKLR1, HLA-DRB1, GPNMB, NR1H3, EBI3, MCOLN1, GM2A, CCL24, SLC37A2, CCRL2, CHML, ABCA1, DHRS9, NPL, CREG1, HFE, CTSS, FCHO2, CD72, GCLC, CETP, RAB6B,
SGK1, SLC29A3, OPN3, SMPDL3A, KCNJ10, SPIC, CTSB, AK8, SLC26A11, CYP27A1, LGMN, SIGLEC15, CTSZ, RASGEF1B, TFRC, HTRA4, KMO, ITGAX, PHACTR1, SLAMF8, MFSD1, CXCL10, TMEM86A, DMXL2, PPM1N,
MYO5A, CTSK, LACC1, NT5DC4, FMN1, ABCC5, GPR150, APOC1, GPR34, APBA1, HLA-DMB, CXCL16, PTGDS, PRCP, DCSTAMP, CTSD, GPR137B, ACE, CCDC88A, PKD2L1, CD4, IL18, TTYH3, SLC1A3, PPT1
